# decreased round window size

Organism: Mus musculus
Source: Mouse Genome Informatics, Mammalian Phenotype annotations of single-gene genotypes

less than average size of the opening on the medial wall of the middle ear leading into the cochlea, closed in life by the secondary tympanic membrane; it serves to regulate fluid pressure in the inner ear

Genes whose perturbation gives this phenotype (4):
- Chd7 (chromodomain helicase DNA binding protein 7): Chd7<Gt(S20-7E1)Sor>/Chd7<+> PMID:21875659
- Crsl: Crsl/Crsl<+> PMID:15916118
- Fgfr1 (fibroblast growth factor receptor 1): Fgfr1<Hspy>/Fgfr1<+> PMID:15630379
- Pax8 (paired box 8): Pax8<tm1Pgr>/Pax8<tm1Pgr> PMID:14981357

Identifier: MP:0030411
Synonyms: decreased cochlear window size; decreased fenestra cochleae size; decreased fenestra rotunda size; reduced round window size; small cochlear window; small fenestra cochleae
Parent terms: is a abnormal round window morphology
